tRNA dihydrouridine synthase activity (GO:0017150)
Homo sapiens, miEAA, GO Annotations indirect mature

microRNAs (35):
hsa-miR-124-3p, hsa-miR-1262, hsa-miR-137-3p, hsa-miR-186-5p, hsa-miR-193b-3p, hsa-miR-24-3p, hsa-miR-25-3p, hsa-miR-3194-5p, hsa-miR-32-5p, hsa-miR-324-3p, hsa-miR-363-3p, hsa-miR-367-3p, hsa-miR-421, hsa-miR-4278, hsa-miR-4701-3p, hsa-miR-4710, hsa-miR-4711-3p, hsa-miR-4716-3p, hsa-miR-511-5p, hsa-miR-6732-5p, hsa-miR-6736-5p, hsa-miR-6747-5p, hsa-miR-6748-5p, hsa-miR-6752-5p, hsa-miR-6755-5p,
hsa-miR-6794-5p, hsa-miR-6804-5p, hsa-miR-6805-5p, hsa-miR-6830-3p, hsa-miR-6842-5p, hsa-miR-6858-3p, hsa-miR-7-5p, hsa-miR-7110-5p, hsa-miR-92a-3p, hsa-miR-92b-3p
